cellular response to organic cyclic compound (GO:0071407)
Mus musculus, miEAA, GO Annotations indirect mature

microRNAs (136):
mmu-let-7b-5p, mmu-miR-101a-3p, mmu-miR-101b-3p, mmu-miR-106a-5p, mmu-miR-106b-5p, mmu-miR-10a-5p, mmu-miR-10b-5p, mmu-miR-1192, mmu-miR-1195, mmu-miR-1199-5p, mmu-miR-122-5p, mmu-miR-124-3p, mmu-miR-125a-5p, mmu-miR-125b-5p, mmu-miR-129-5p, mmu-miR-130b-3p, mmu-miR-135a-2-3p, mmu-miR-135a-5p, mmu-miR-136-5p, mmu-miR-143-3p, mmu-miR-144-3p, mmu-miR-146a-5p, mmu-miR-146b-5p, mmu-miR-149-5p, mmu-miR-150-5p,
mmu-miR-155-3p, mmu-miR-155-5p, mmu-miR-15a-5p, mmu-miR-17-5p, mmu-miR-181a-5p, mmu-miR-181b-5p, mmu-miR-182-5p, mmu-miR-188-3p, mmu-miR-1894-5p, mmu-miR-1896, mmu-miR-1897-5p, mmu-miR-1912-3p, mmu-miR-199a-3p, mmu-miR-19a-3p, mmu-miR-19b-3p, mmu-miR-20a-5p, mmu-miR-214-3p, mmu-miR-216b-5p, mmu-miR-2183, mmu-miR-221-3p, mmu-miR-222-3p, mmu-miR-223-3p, mmu-miR-23a-3p, mmu-miR-23b-3p, mmu-miR-24-2-5p,
mmu-miR-24-3p, mmu-miR-26a-5p, mmu-miR-27a-3p, mmu-miR-27b-3p, mmu-miR-296-3p, mmu-miR-297a-5p, mmu-miR-297b-3p, mmu-miR-298-5p, mmu-miR-29b-1-5p, mmu-miR-29b-2-5p, mmu-miR-3057-3p, mmu-miR-3073a-3p, mmu-miR-3082-3p, mmu-miR-3082-5p, mmu-miR-3089-5p, mmu-miR-30a-5p, mmu-miR-30b-5p, mmu-miR-30c-5p, mmu-miR-30d-5p, mmu-miR-30e-5p, mmu-miR-3102-3p, mmu-miR-3102-5p, mmu-miR-320-3p, mmu-miR-323-5p, mmu-miR-324-3p,
mmu-miR-329-3p, mmu-miR-33-5p, mmu-miR-339-5p, mmu-miR-340-5p, mmu-miR-342-3p, mmu-miR-342-5p, mmu-miR-343, mmu-miR-3473c, mmu-miR-34b-5p, mmu-miR-34c-5p, mmu-miR-351-5p, mmu-miR-362-3p, mmu-miR-362-5p, mmu-miR-376b-3p, mmu-miR-377-3p, mmu-miR-378b, mmu-miR-384-5p, mmu-miR-425-5p, mmu-miR-431-5p, mmu-miR-434-3p, mmu-miR-466a-3p, mmu-miR-466d-3p, mmu-miR-466e-3p, mmu-miR-466g, mmu-miR-466h-5p,
mmu-miR-466i-3p, mmu-miR-466j, mmu-miR-466l-3p, mmu-miR-466m-3p, mmu-miR-466m-5p, mmu-miR-466n-3p, mmu-miR-466n-5p, mmu-miR-466o-3p, mmu-miR-467g, mmu-miR-490-5p, mmu-miR-495-3p, mmu-miR-501-5p, mmu-miR-503-5p, mmu-miR-5127, mmu-miR-5135, mmu-miR-532-3p, mmu-miR-541-5p, mmu-miR-654-3p, mmu-miR-665-3p, mmu-miR-669e-5p, mmu-miR-669f-3p, mmu-miR-669m-3p, mmu-miR-669m-5p, mmu-miR-687, mmu-miR-690,
mmu-miR-706, mmu-miR-709, mmu-miR-741-3p, mmu-miR-758-3p, mmu-miR-7a-5p, mmu-miR-875-5p, mmu-miR-883a-3p, mmu-miR-883a-5p, mmu-miR-883b-3p, mmu-miR-9-5p, mmu-miR-93-5p
